Organism: Homo sapiens
Source: Enrichr library GO Biological Process 2026
Set type: genes annotated to a Gene Ontology biological process
Resource: http://www.geneontology.org/

Genes (17):
- ARHGAP35 (Rho GTPase activating protein 35)
- ATP7A (ATPase copper transporting alpha)
- B4GALT5 (beta-1,4-galactosyltransferase 5)
- B4GALT6 (beta-1,4-galactosyltransferase 6)
- GBA2 (glucosylceramidase beta 2)
- LHX6 (LIM homeobox 6)
- LHX8 (LIM homeobox 8)
- MAP2 (microtubule associated protein 2)
- MAPT (microtubule associated protein tau)
- NOVA2 (NOVA alternative splicing regulator 2)
- NPY (neuropeptide Y)
- NTRK2 (neurotrophic receptor tyrosine kinase 2)
- PALS1 (protein associated with LIN7 1, MAGUK p55 family member)
- PTEN (phosphatase and tensin homolog)
- RAPGEF2 (Rap guanine nucleotide exchange factor 2)
- SPAST (spastin)
- TAOK1 (TAO kinase 1)

Gene set: Central Nervous System Neuron Development (GO:0021954)
